Cell type: Thyroid cell, Thyroid, Anaplastic thyroid carcinoma
Species: Homo sapiens
Database: CellMarker 2.0
Papers: IGF2BP1 is the first positive marker for anaplastic thyroid carcinoma diagnosis. Modern pathology : an official journal of the United States and Canadian Academy 2020 (PMID 32719445)
Tissue: Thyroid
Condition: Anaplastic thyroid carcinoma

Marker genes (1):
- TSHR (thyroid stimulating hormone receptor): experiment (PMID 32719445)
